Organism: Homo sapiens
Source: Enrichr library Rare Diseases AutoRIF ARCHS4 Predictions
Set type: genes associated with a disease
Resource: https://amp.pharm.mssm.edu/geneshot/

Genes (200):
TPCN1 P4HB SNX9 KDM5C ERGIC1 SURF4 ITPKC TMEM63B ACIN1 BCL3 CEBPB CERS2 MYO1C TAOK2 INTS1 MMP14 PLXNB2 ATXN2L SDF4 PTBP1 LMNA RNF19B TMEM127 NECTIN2 CTNNA1
NFKB2 GAK FLII TPD52L2 EPS8L2 NIBAN2 MAN2B1 LRP10 DVL3 AKT1 SELENOP MAPKAPK2 PLEKHM2 GCN1 EPHX1 TRAF7 MYO1E DLST ERF CLUH GRN INPPL1 GANAB ARHGEF2 MOGS
ANO6 ATP13A3 OGFR PNPLA6 HDLBP NCOR2 CALR NOP9 MLEC NUCB1 NFE2L1 GNB2 LAMP1 SUPT6H SPSB1 TGOLN2 SEC61A1 WDR1 EIF4G1 PTPN1 CTSD CAPN1 CAPNS1 KIAA2013 CNOT12
TICAM1 TJP2 ARHGEF11 PDIA3 ESRRA MINK1 UBE2Z ACTN4 PI4K2B MYO1D FCGRT CTSZ TNIP1 PACSIN2 INF2 ICAM1 PLCB3 CHPF2 SBNO2 PRRC2A IL13RA1 CANT1 ANXA11 BAG6 CTNND1
ATRN ABCD1 AKT1S1 TMEM214 ITGB5 GPR107 TFE3 RAB5C PPARD NOMO1 SZRD1 DOT1L ANPEP ANKRD52 TM9SF3 STEAP3 RAD23B TBC1D9B CDC42BPB ZDHHC5 FOSL2 ABCC1 NOMO2 B4GALT5 ISY1-RAB43
TOM1 KHNYN UPF1 PFKFB3 SDC4 RRBP1 EHD1 ZC3H12A SEC16A CTSA APH1A MYH9 GALNT2 PIM3 PXDC1 CYFIP1 NDST1 SQSTM1 SEPTIN9 U2AF2 ATP1A1 CORO1B HEXB TPM4 PRKCSH
IGF2R TMBIM1 CENPB FAM120A GRINA ZC3H7B PIEZO1 SLC38A10 SLC39A7 LASP1 TRIM25 SMG5 RAB35 MGAT1 GLUD1 LRP5 SERINC2 MGAT4B VAV2 ANAPC2 CLPTM1 FURIN DNM2 IER3 SQOR
NAGLU CCAR2 HNRNPUL1 LRRC59 PCNX3 SLC39A14 COPG1 SCAF1 SNX33 TRIP10 MVP NACC1 CMTR1 TM9SF4 APLP2 RUSF1 PHRF1 TNS3 CHMP4B SRC BLTP2 GAA SLC4A2 SPHK1 MYO9B

Set: Bile duct cancer
